perioral dermatitis
Mus musculus, Mouse Genome Informatics, Mammalian Phenotype annotations of single-gene genotypes

an inflammatory skin condition characterized by multiple small papules, pustules and vesicles localized to the perioral skin (around the mouth), perinasal or nasolabial folds (around the nostrils), or periocular area (around the eyes)

Identifier: MP:0013459
Synonyms: periorifical dermatitis
Parent terms: is a dermatitis
Child terms with annotated genes: periocular dermatitis (1)

Genes whose perturbation gives this phenotype (1):
- Nfkbiz (nuclear factor of kappa light polypeptide gene enhancer in B cells inhibitor, zeta): Nfkbiz<tm1Aki>/Nfkbiz<tm1Aki> PMID:18441309
